# protein homotetramerization (GO:0051289)

Organism: Rattus norvegicus
Source: miEAA, GO Annotations indirect mature

microRNAs (10):
- rno-miR-30a-3p
- rno-miR-145-5p
- rno-miR-16-5p
- rno-miR-223-3p
- rno-miR-17-5p
- rno-miR-99a-5p
- rno-miR-1-3p
- rno-miR-99b-5p
- rno-miR-383-5p
- rno-miR-100-5p
